# Propanoate Metabolism

Organism: Rattus norvegicus
Source: SMPDB, Enrichment Map gene sets
Note: members projected from human orthologs

Genes (17):
- Abat (4-aminobutyrate aminotransferase)
- Acaca (acetyl-CoA carboxylase alpha)
- Acadm (acyl-CoA dehydrogenase medium chain)
- Acat1 (acetyl-CoA acetyltransferase 1)
- Acss1 (acyl-CoA synthetase short-chain family member 1)
- Acss3 (acyl-CoA synthetase short-chain family member 3)
- Aldh6a1 (aldehyde dehydrogenase 6 family, member A1)
- Bckdha (branched chain keto acid dehydrogenase E1 subunit alpha)
- Bckdhb (branched chain keto acid dehydrogenase E1 subunit beta)
- Dbt (dihydrolipoamide branched chain transacylase E2)
- Dld (dihydrolipoamide dehydrogenase)
- Echs1 (enoyl-CoA hydratase, short chain 1)
- Hibch (3-hydroxyisobutyryl-CoA hydrolase)
- Ldhal6b (lactate dehydrogenase A-like 6B)
- Mcee (methylmalonyl CoA epimerase)
- Mlycd (malonyl-CoA decarboxylase)
- Pccb (propionyl-CoA carboxylase subunit beta)

Identifier: SMP0000016
